# Human alphaherpesvirus 3 tegument serine/threonine protein kinase (gene: ORF47)

Organism: Homo sapiens
Source: Enrichr library Virus-Host PPI P-HIPSTer 2020
Set type: human proteins that interact, or are predicted to interact, with a virus or viral protein
Resource: http://phipster.org/

Genes (576):
AAK1, ABL1, ABL2, ACVR1C, ACVR2B, ADCK1, ADCK5, ADGRG2, ADRB2, AGAP5, AHCY, AKT1, AKT3, ALK, AMHR2, ANK1, ANK2, ANK3, ANKEF1, ANKK1, ANKRD13C, ANKRD24, ANKRD31, ANKRD35, ANKRD36C,
ANKRD55, ANKRD63, ANKRD65, ANKRD66, APP, ARAF, ARHGAP23, ARHGAP32, ARHGEF11, ARHGEF4, ARRB2, ASAP1, ASB10, ASB11, ASB12, ASB14, ASB15, ASB16, ASB18, ASB4, ASB7, ASPG, ATM, ATP1B1, AURKA,
AURKC, B2M, BAG3, BARD1, BCCIP, BCR, BLK, BMPR1A, BMPR1B, BMPR2, BMX, BRAF, BRCA1, BRSK1, BRSK2, BTK, BUB1, CAB39, CAB39L, CABLES2, CALM1, CAMK1, CAMK1D, CAMK2A, CAMK2B,
CAMK2D, CAMK2G, CAMKK1, CAMKK2, CAMKV, CAPN1, CASK, CCNA2, CCNB1, CCND1, CCND2, CCND3, CCNE1, CCNG1, CCNP, CCNY, CCNYL1, CCNYL2, CCNYL3, CD28, CD8A, CDC42, CDC42BPG, CDK1, CDK10,
CDK11A, CDK11B, CDK12, CDK13, CDK14, CDK15, CDK18, CDK2, CDK20, CDK3, CDK4, CDK5, CDK5R1, CDK5R2, CDK6, CDK7, CDK9, CDKL1, CDKL2, CDKL4, CDKN2A, CELSR1, CHEK1, CHEK2, CHUK,
CILK1, CIT, CLK1, CLK2, CLK3, CLK4, CNPPD1, CNTD1, COBL, COQ8A, CPNE7, CSK, CSNK1A1, CSNK1A1L, CSNK1D, CSNK1E, CSNK1G1, CSNK1G2, CSNK1G3, CSNK2A1, CSNK2A2, CSNK2A3, CSNK2B, CTDP1, CTNNB1,
CTR9, CUL1, CUL3, DAAM1, DAPK1, DAPK2, DAPK3, DCLK1, DCLK2, DDR1, DDR2, DDX3X, DGKZ, DIAPH1, DIPK1A, DIPK1B, DIPK2A, DYNLL1, DYRK1A, DYRK1B, DYRK2, DYRK3, EGFR, EIF2AK2, EIF4A3,
ELAVL1, EML5, EML6, ENAH, EP300, EPHA10, EPHA2, EPHA3, EPHA4, EPHA5, EPHA6, EPHA7, EPHA8, EPHB1, EPHB2, EPHB4, ERBB2, ERBB3, ERN2, ESPN, ESR1, EVL, EZR, FANK1, FASLG,
FEM1C, FES, FGFR1, FGFR2, FGFR3, FGFR4, FLT1, FMNL1, FN1, FRK, FYN, GABPB1, GABPB2, GAK, GIN1, GLI1, GLIS3, GRB2, GRIN1, GRK1, GRK2, GRK4, GRK5, GRK7, GSK3A,
GSK3B, HACE1, HCK, HDAC1, HIPK2, HIPK4, HNRNPA2B1, HOXB2, HSF5, HSP90AA1, HSP90AB1, HSPA4, HSPA5, HSPA8, HTATSF1, HUNK, IGF1R, IKBKB, IKBKE, ILK, INSR, IRAK1, IRAK4, IRS1, IRS2,
IRS4, ITGA4, ITK, ITPR3, JAK1, JAK2, JAK3, KALRN, KANK4, KCNAB1, KDR, KIDINS220, KIT, KSR1, KSR2, LATS1, LATS2, LCK, LILRB1, LIMK1, LIMK2, LMTK3, LRRK1, LRRK2, LTK,
LYN, MACF1, MAK, MALT1, MAP2K1, MAP2K2, MAP2K3, MAP2K5, MAP2K6, MAP2K7, MAP3K1, MAP3K10, MAP3K11, MAP3K12, MAP3K14, MAP3K19, MAP3K2, MAP3K3, MAP3K4, MAP3K5, MAP3K7, MAP3K8, MAP4K1, MAP4K2, MAP4K3,
MAP4K4, MAP4K5, MAPK1, MAPK11, MAPK12, MAPK13, MAPK14, MAPK15, MAPK3, MAPK4, MAPK6, MAPK7, MAPK8, MAPK8IP1, MAPK8IP3, MAPK9, MAPKAPK2, MAPKAPK3, MAPKAPK5, MARK2, MARK3, MARK4, MAST1, MAST2, MAST3,
MAST4, MASTL, MATK, MEF2A, MEF2C, MERTK, MINK1, MKNK1, MKNK2, MMS19, MOK, MSN, MST1R, MUSK, MYC, MYLK, MYLK2, MYLK3, MYLK4, NDUFA9, NEK10, NEK11, NEK2, NEK3, NEK4,
NEK5, NEK6, NEK7, NEK8, NEK9, NFKB1, NFKBIA, NIM1K, NLK, NOTCH1, NPM1, NPR1, NRBP1, NRBP2, NRK, NTRK1, NTRK2, NUAK1, NUAK2, NUDT12, OMG, OXSR1, PAAF1, PAICS, PAK1,
PAK2, PAK4, PASK, PCK1, PCLO, PDE4D, PDGFRA, PDGFRB, PDIK1L, PDPK1, PDPK2P, PEAK3, PFAS, PFKFB1, PHKG1, PHKG2, PHLPP1, PIK3R1, PIM1, PIM2, PIM3, PKDCC, PKM, PKMYT1, PKN1,
PKN3, PLA2G6, PLEKHA7, PLK1, PLK2, PLK4, PLS3, PNCK, PPARGC1A, PPP1R12A, PPP1R12B, PPP1R16A, PPP1R27, PRKAA1, PRKAA2, PRKAB1, PRKAB2, PRKACA, PRKACB, PRKAR1B, PRKAR2A, PRKAR2B, PRKCA, PRKCB, PRKCD,
PRKCE, PRKCG, PRKCH, PRKCQ, PRKCZ, PRKD1, PRKD2, PRKD3, PRKG1, PRKG2, PRKX, PRKY, PRP4K, PRSS3, PSKH1, PSKH2, PSMD10, PSMD4, PTK2, PTK2B, PTK6, PTK7, PTPN7, PTPRR, PXK,
RAB24, RAC1, RAD23B, RAF1, RAPH1, RB1, RBL1, RBL2, RBM24, RET, RHOA, RIOK3, RIPK1, RIPK3, RIPK4, ROCK1, ROCK2, ROR1, RPL27A, RPS6KA1, RPS6KA2, RPS6KA3, RPS6KA4, RPS6KA5, RPS6KA6,
RPS6KB1, RPS6KB2, RPS6KC1, RPS6KL1, RSKR, RUNX1T1, RYK, SBK1, SBK2, SBK3, SCYL1, SCYL2, SCYL3, SFN, SGK1, SGK2, SGK3, SHANK3, SHF, SIK1, SIK2, SIK3, SIRT1, SLK, SMAD3,
SNRK, SQSTM1, SRC, SRMS, SRPK2, SRSF1, SSH2, STAT1, STAT3, STK11, STK17B, STK24, STK25, STK26, STK3, STK31, STK32A, STK32B, STK32C, STK33, STK38L, STK39, STK4, STK40, STKLD1,
SUMO1, SUMO2, SYK, TAOK1, TAP2, TARS1, TBCK, TEC, TESK2, TEX14, TGFBR1, TGFBR2, TIE1, TNIK, TNK1, TNK2, TP53, TRIB1, TRIB2, TRIB3, TRIM28, TSSK1B, TSSK2, TSSK3, TSSK4,
TSSK6, TTBK1, TTBK2, TTN, TYK2, U2AF1L4, UBC, UBD, ULK1, ULK2, ULK3, ULK4, USH1G, USP39, VARS1, VCP, VRK3, WASF1, WEE2, WNK2, YWHAB, YWHAE, YWHAG, YWHAH, YWHAQ,
YWHAZ
